Organism: Homo sapiens
Source: GenCC gene-disease validity submissions

Genes (1):
- TUBB (tubulin beta class I): moderate (autosomal dominant, Ambry Genetics); strong (autosomal dominant, Labcorp Genetics (formerly Invitae)) PMID:23246003 PMID:26637975; strong (autosomal dominant, PanelApp Australia) PMID:23246003 PMID:32085672

Disease: complex cortical dysplasia with other brain malformations 6
Identifier: MONDO:0014341
